# mmu-miR-674-5p

Organism: Mus musculus
Source: RegNetwork

Targets (412):
Slc12a9, Rtl6, Vwa3a, Prrx1, Tmco5a, Cpne6, Met, Usp6nl, Cbx8, Rusc2, Map2k6, Stim1, Tspoap1, Zfp827, Vsnl1, Trrap, Grk5, Camk2a, Syt16, Stam2, Ppfia3, P4ha2, Nol11, Kcne2, Ica1,
Lbp, Sprr2j-ps, Prmt2, Tmem216, Igf1r, Ankrd44, Selenot, Usp19, Ilf3, Hmga2, Ndst2, Aspa, Eeig1, Hpca, Syncrip, Ppp1r3c, Btbd3, Map1lc3a, Tbc1d10b, Cask, Sidt2, Hacd3, Snx12, Bcas3, Lrrtm1,
Fggy, Ankrd17, Ing4, Senp8, Zfp28, Dsg1b, Slc39a6, Cdkn2c, Smarcc1, Phaf1, Csde1, Pou2f2, Ctnnal1, Camk1d, Ip6k2, Them5, Nfat5, Cyc1, Fanca, Eri3, Nploc4, Gnaq, Ptgs1, Bach2, Tiparp,
Csmd1, Myh10, Igsf9, Usp14, Fosl2, Sack1f, Pcnx3, Bclaf1, Onecut2, Sema4f, Plekha5, Hmcn1, Lyzl1, Plekha6, Klf7, Atp6v1a, Rbpj, Hmgb3, Rps6ka1, Qdpr, Obp2a, Mex3c, Cdkn1a, Phlpp1, M6pr,
Ankmy2, Prdm2, Psd2, Ywhag, Dtx2, Pou6f1, Cnksr2, Gosr1, Txndc11, Cyth1, Ccdc71l, Tbx5, Lrrtm4, Tm9sf4, Lair1, Sec61a1, Syt1, Adra2c, Prdm13, Pptc7, Cxcr3, Plekha1, Pakap, Pitpnc1, Fnbp1l,
Lcorl, Psmd14, Palmd, Ubqln2, Leng8, Kpnb1, Slc25a35, Mex3b, Igbp1, Prtg, Brinp2, Sra1, Gstcd, Plaat5, Taok2, Thbs1, Tmed9, Wdsub1, Gid4, Kat6b, Fpgs, Cul4b, Vat1, Mypop, Tasp1,
Chmp5, Rpgrip1l, Matr3, Mapre1, Ammecr1l, A830018L16Rik, Il1a, Med22, Dkc1, Det1, Ptprt, Cltc, Nfix, Bcl2l2, Cxcl17, Plin2, Gpcpd1, Rer1, Myo18a, Sh3gl3, Gdap2, Slmap, Ablim1, Stfa1, Trappc3,
Snap91, Scart1, Fnip2, Ttyh3, Erlin1, Xbp1, Tbx15, Mfap3, Ttll13, Atxn7, B3gnt2, Slc6a17, Trappc8, Ppp3r1, Ttc9, Pdcd10, Gucy2f, Cgrrf1, Enpp5, Pgrmc2, Gria1, Usp8, Kat7, Zfp157, Chl1,
Rnf170, Cgn, Ranbp17, Zfp362, Hap1, Taf1c, Cds2, Taf5, Dcaf7, Cyp46a1, Hif1an, Rfx1, Fyb1, Dsg2, Slc23a3, Dcp2, Slc8a2, Acvr2b, Hoxb5, Srrm3, Cgref1, Dnmt1, Slain2, Luc7l3, E2f6,
Clta, Crebzf, Ceacam20, Usp47, Epb41l1, Prkab2, Zfp36l2, Rnf6, Pla2g10, Galnt1, Itsn1, Tmem52b, C1ql2, Kyat3, Nfkb2, Tmem237, Tsc1, Nf2, Tmub1, Chp1, Cct3, Ugdh, Mtmr3, Mab21l2, Mob1b,
Nol4l, Med13, Commd10, Isx, Macroh2a2, Zfp979, Nnat, Socs5, Sprr2f, Ahcyl1, Ubr3, Slc17a7, Atf3, Fem1b, Tmcc1, Tmem63b, Hcrtr1, Sostdc1, Camta1, Ythdf3, Rabep1, Eif4e, Zdhhc5, Pdgfd, Zbtb34,
Cyb561d1, Mtf1, Mef2c, Sparcl1, Ubxn7, Clec9a, Cdkn1c, Klf3, Syt6, Slc1a3, Adcy6, Itgad, Hsd11b2, Hsd17b10, Plcg1, Laptm5, Cfl2, Tbx6, Zyg11b, Dnajc27, Rab32, Cutc, Naa30, Tmeff2, Ccdc93,
Traf3ip2, Aloxe3, Ddx3x, Ndufaf7, Pitpnb, Tln2, Zfp800, Slc39a2, Ccnt2, Lrrc51, Myrf, Adck1, Stxbp1, Tnrc6b, Klhl32, Sp4, Rbm41, H3f3b, Tspyl2, Pan2, Abcc5, Rmnd5a, Zfp706, Mtcl1, Sel1l,
Cystm1, Cdh11, Apbb3, Ppp2r3a, Rsrc2, Gprasp1, Ap3s1, Spag6, Hsd17b11, Eef1a2, Rnf11, Rev3l, Ppp2r2a, Trim71, Dennd5b, Slc1a2, Rsbn1l, Rassf4, 6430571L13Rik, Zfp629, Etnk1, Taok1, B3galt6, Arpc5, Setd7,
Fbxo38, Ankra2, Fbxw11, Scn2b, Srsf4, Gm11437, Ca10, Nxph2, Atrx, Pcgf5, Epb41, Mapk14, Asxl2, H1f0, Ndn, Pde2a, Bex3, Dcp1a, Brpf1, Zfp513, Tmem164, Tspan17, Htr5a, Ubac2, Leprotl1,
Tbxas1, Ids, Arfgef2, Peli1, Araf, Lipt2, Tm9sf3, Parp11, Elovl6, Spats1, Qki, Tnrc6a, Cyp27b1, Gpc2, Chst4, Lman1l, Macf1, BC026590, Prkacb, St8sia2, Spp1, Muc1, Bloc1s6, Scn3b, Dspp,
Dcbld2, Cacna2d2, Nts, Tcf7l2, Kcnc1, Prss36, Tmem147, Dag1, Nelfe, Clec2m, Tshz3, Ttc28
